Organism: Homo sapiens
Source: miEAA, miRTarBase mature

microRNAs (57):
hsa-miR-222-3p hsa-miR-4712-3p hsa-miR-4728-3p hsa-miR-548x-3p hsa-miR-181b-5p hsa-miR-4496 hsa-miR-548j-3p hsa-miR-1323 hsa-miR-3714 hsa-miR-8485 hsa-miR-377-3p hsa-miR-4262 hsa-miR-4672 hsa-miR-3941 hsa-miR-187-5p hsa-miR-3613-3p hsa-miR-607 hsa-miR-371b-5p hsa-miR-181a-5p hsa-miR-891b hsa-miR-21-5p hsa-miR-506-3p hsa-miR-616-5p hsa-miR-548ae-3p hsa-miR-205-3p
hsa-miR-30c-5p hsa-miR-5582-5p hsa-miR-324-3p hsa-miR-181d-5p hsa-miR-15b-3p hsa-miR-580-3p hsa-miR-6715b-3p hsa-miR-548am-3p hsa-miR-197-3p hsa-miR-548o-3p hsa-miR-29b-2-5p hsa-miR-7154-5p hsa-miR-548aj-3p hsa-miR-8060 hsa-miR-4448 hsa-miR-181c-5p hsa-miR-548aq-3p hsa-miR-1229-3p hsa-miR-6768-5p hsa-miR-484 hsa-miR-548ah-3p hsa-miR-6772-3p hsa-miR-6835-3p hsa-miR-603 hsa-miR-548v
hsa-miR-373-5p hsa-miR-221-3p hsa-miR-3910 hsa-miR-5089-3p hsa-miR-4268 hsa-miR-210-3p hsa-miR-124-3p

microRNA set: PTBP3
